Organism: Homo sapiens
Source: Enrichr library Rare Diseases GeneRIF Gene Lists
Set type: genes associated with a disease
Resource: https://www.ncbi.nlm.nih.gov/gene/about-generif

Genes (9):
- RIGI (RNA sensor RIG-I)
- BMAL1 (basic helix-loop-helix ARNT like 1)
- IFIT1 (interferon induced protein with tetratricopeptide repeats 1)
- IRF3 (interferon regulatory factor 3)
- STAT1 (signal transducer and activator of transcription 1)
- CCR7 (C-C motif chemokine receptor 7)
- IFNB1 (interferon beta 1)
- STIM2 (stromal interaction molecule 2)
- IL2 (interleukin 2)

Gene set: Parainfluenza virus type 3
